# cytidine kinase activity

Organism: Mus musculus
Source: Gene Ontology annotations
Aspect: molecular function
Evidence codes: IEA electronic annotation; ISO sequence orthology; ISS sequence or structural similarity

Catalysis of the reaction: ATP + cytidine = ADP + CMP.

Genes annotated directly (4):
- Uck1 (uridine-cytidine kinase 1): enables, ISS; IEA; ISO
- Uckl1 (uridine-cytidine kinase 1-like 1): enables, ISS; IEA; ISO
- Dck (deoxycytidine kinase): enables, IEA; ISO
- Uck2 (uridine-cytidine kinase 2): enables, ISS; IEA; ISO

Identifier: GO:0043771
Parent terms: is a nucleoside kinase activity
